vildagliptin
Homo sapiens, Probes & Drugs

Targets (6):
- TRPV4 (transient receptor potential cation channel subfamily V member 4): activator
- DPP4 (dipeptidyl peptidase 4): inhibitor; covalent; biochemical pActivity 7.9; cellular pActivity 7.82; drug target
- FAP (fibroblast activation protein alpha): biochemical pActivity 4.28; cellular pActivity 4.1
- DPP IV: biochemical pActivity 6.83
- DPP9 (dipeptidyl peptidase 9): inhibitor; biochemical pActivity 6.64; cellular pActivity 6.38
- DPP8 (dipeptidyl peptidase 8): inhibitor; biochemical pActivity 5.66; cellular pActivity 5.64
